Organism: Mus musculus
Source: CellMarker 2.0
Tissue: Aorta
Condition: normal

Marker genes (13):
- Clec3b (C-type lectin domain family 3, member b): experiment (PMID 34879708)
- Col1a1 (collagen, type I, alpha 1): experiment (PMID 34548614, 34862465)
- Col1a2 (collagen, type I, alpha 2): experiment (PMID 34548614)
- Decorin: experiment (PMID 34548614)
- Lum (lumican): experiment (PMID 32441123, 35132073)
- Ly6a (lymphocyte antigen 6 family member A): experiment (PMID 33846639)
- Mmp2 (matrix metallopeptidase 2): experiment (PMID 34862465)
- Pdgfa (platelet derived growth factor, alpha): experiment (PMID 34862465)
- Pdgfra (platelet derived growth factor receptor, alpha polypeptide): experiment (PMID 34692110)
- Pi16 (peptidase inhibitor 16): experiment (PMID 33846639)
- S100a4 (S100 calcium binding protein A4): experiment (PMID 33846639)
- Serpinh1 (serine (or cysteine) peptidase inhibitor, clade H, member 1): experiment (PMID 34879708)
- Vim (vimentin): experiment (PMID 34692110)

Cell type: Fibroblast, Aorta
Cell Ontology: CL:0000057
Papers: Environment-Sensing Aryl Hydrocarbon Receptor Inhibits the Chondrogenic Fate of Modulated Smooth Muscle Cells in Atherosclerotic Lesions. Circulation 2020 (PMID 32441123) | A major role of TWEAK/Fn14 axis as a therapeutic target for post-angioplasty restenosis. EBioMedicine 2019 (PMID 31395500) | Single-cell transcriptome analysis reveals cellular heterogeneity in the ascending aortas of normal and high-fat diet-fed mice. Experimental & molecular medicine 2021 (PMID 34548614) | Defining the lineage of thermogenic perivascular adipose tissue. Nature metabolism 2021 (PMID 33846639) | Aortic heterogeneity across segments and under high fat/salt/glucose conditions at the single-cell level. National science review 2020 (PMID 34692110) | Single-Cell RNA Sequencing and Assay for Transposase-Accessible Chromatin Using Sequencing Reveals Cellular and Molecular Dynamics of Aortic Aging in Mice. Arteriosclerosis, thrombosis, and vascular biology 2021 (PMID 34879708) | Single-cell RNA sequencing identifies an Il1rn /Trem1 macrophage subpopulation as a cellular target for mitigating the progression of thoracic aortic aneurysm and dissection ++. Cell discovery 2022 (PMID 35132073) | Single-cell analysis of salt-induced hypertensive mouse aortae reveals cellular heterogeneity and state changes. Experimental & molecular medicine 2021 (PMID 34862465)
